# diffuse gastric cancer

Organism: Homo sapiens
Source: Rat Genome Database disease ontology annotations
Evidence codes: HEP high-throughput expression pattern; IAGP association of genotype and phenotype

A stomach cancer that is characterized by development of diffuse (signet ring cell) gastric cancer underneath the stomach lining.

Genes annotated directly (2):
- MAP3K1 (mitogen-activated protein kinase kinase kinase 1): severity, IAGP PMID:24759887
- ERCC5 (ERCC excision repair 5, endonuclease): ameliorates, HEP PMID:30417012

Further genes annotated to more specific terms (4):
- CDH1 (cadherin 1)
- CTNNA1 (catenin alpha 1)
- KRAS (KRas proto-oncogene, GTPase)
- LOC130059290

Identifier: DOID:0080763
Parent terms: is a stomach cancer
Child terms with annotated genes: hereditary diffuse gastric cancer (4)
